# HMGN3 (part 4 of 4)

Organism: Homo sapiens
Source: Harmonizome dataset ENCODE Transcription Factor Targets
Set type: transcription factor
Association: target gene-transcription factor associations by binding of transcription factor near transcription start site of gene
Measurement: transcription factor DNA-binding by ChIP-seq

high mobility group nucleosomal binding domain 3. Thyroid hormone receptors are hormone-dependent transcription factors that regulate expression of a variety of specific target genes. The protein encoded by this gene binds thyroid hormone receptor beta, but only in the presence of thyroid hormone. The encoded protein, a member of the HMGN protein family, is thought to reduce the compactness of the chromatin fiber in nucleosomes, thereby enhancing transcription from chromatin templates. Alternatively spliced transcript variants encoding different isoforms have been found for this gene. [provided by RefSeq, Jan 2011] (NCBI Entrez Gene Database, 9324)

Genes, continued:
PROB1, PROCA1, PROCR, PROM2, PRORP, PRORSD1P, PROS1, PROSER1, PROSER2, PROSER3, PROZ, PRP4K, PRPF18, PRPF19, PRPF3, PRPF31, PRPF38A, PRPF38B, PRPF39, PRPF4, PRPF40A, PRPF40B, PRPF6, PRPF8, PRPH,
PRPS1, PRPS2, PRPSAP1, PRPSAP2, PRR11, PRR12, PRR13, PRR14, PRR14L, PRR16, PRR18, PRR19, PRR22, PRR29, PRR35, PRR5, PRR5-ARHGAP8, PRR7, PRRC1, PRRC2C, PRRG1, PRRG2, PRRT1, PRRT2, PRRT3,
PRRT4, PRSS21, PRSS27, PRSS30P, PRSS33, PRSS36, PRSS38, PRSS41, PRSS42P, PRSS50, PRSS56, PRSS57, PRSS8, PRTFDC1, PRUNE1, PRXL2A, PRXL2B, PRXL2C, PSAP, PSAT1, PSCA, PSD, PSD4, PSEN1, PSEN2,
PSENEN, PSIP1, PSKH1, PSMA1, PSMA2, PSMA3, PSMA3-AS1, PSMA4, PSMA5, PSMA6, PSMA7, PSMB1, PSMB10, PSMB2, PSMB3, PSMB4, PSMB5, PSMB7, PSMB8, PSMC1, PSMC2, PSMC3, PSMC3IP, PSMC4, PSMC5,
PSMC6, PSMD1, PSMD10, PSMD11, PSMD12, PSMD13, PSMD14, PSMD2, PSMD3, PSMD4, PSMD5, PSMD6, PSMD7, PSMD8, PSMD9, PSME1, PSME2, PSME3, PSME3IP1, PSME4, PSMG1, PSMG2, PSMG3, PSMG4, PSORS1C2,
PSPC1, PSPH, PSPN, PSRC1, PSTK, PSTPIP1, PSTPIP2, PTAR1, PTBP1, PTBP2, PTBP3, PTCD1, PTCD2, PTCD3, PTCH1, PTCH2, PTDSS1, PTDSS2, PTEN, PTENP1, PTER, PTF1A, PTGDR2, PTGDS, PTGER1,
PTGER2, PTGER3, PTGER4, PTGES, PTGES2, PTGES3, PTGFRN, PTGR1, PTGR2, PTGS1, PTH2, PTHLH, PTK2, PTK2B, PTK6, PTK7, PTMA, PTMS, PTOV1, PTP4A1, PTP4A2, PTP4A3, PTPA, PTPDC1, PTPMT1,
PTPN1, PTPN11, PTPN12, PTPN18, PTPN2, PTPN21, PTPN23, PTPN4, PTPN6, PTPN7, PTPN9, PTPRCAP, PTPRE, PTPRF, PTPRJ, PTPRK, PTPRM, PTPRN, PTPRN2, PTPRS, PTPRU, PTRH1, PTRH2, PTRHD1, PTS,
PTTG1, PTTG1IP, PTX3, PUDP, PUF60, PUM1, PUM3, PURA, PURB, PURG, PUS1, PUS10, PUS3, PUS7, PUS7L, PUSL1, PVR, PVT1, PWP1, PWP2, PWWP2A, PWWP2B, PXDC1, PXK, PXMP4,
PXN, PXT1, PXYLP1, PYCARD, PYCR1, PYCR2, PYCR3, PYDC1, PYGB, PYGL, PYGO1, PYGO2, PYROXD1, PYROXD2, PYY2, QARS, QDPR, QKI, QNG1, QPCT, QPCTL, QPRT, QRFP, QRICH1, QRICH2,
QRSL1, QSER1, QSOX1, QSOX2, QTMAN, QTRT1, QTRT2, R3HCC1, R3HCC1L, R3HDM1, R3HDM4, R3HDML, RAB10, RAB11A, RAB11B, RAB11FIP1, RAB11FIP2, RAB11FIP3, RAB11FIP5, RAB12, RAB14, RAB18, RAB1A, RAB1B, RAB20,
RAB21, RAB22A, RAB23, RAB24, RAB26, RAB27A, RAB28, RAB29, RAB2A, RAB2B, RAB30, RAB31, RAB32, RAB33A, RAB33B, RAB34, RAB35, RAB36, RAB37, RAB39A, RAB3A, RAB3B, RAB3D, RAB3GAP1, RAB3GAP2,
RAB3IL1, RAB3IP, RAB40B, RAB40C, RAB42, RAB43, RAB4A, RAB4B, RAB4B-EGLN2, RAB5A, RAB5B, RAB5C, RAB5IF, RAB6A, RAB6B, RAB7A, RAB8A, RAB8B, RAB9A, RABAC1, RABEP1, RABEP2, RABEPK, RABGAP1, RABGAP1L,
RABGEF1, RABGGTA, RABGGTB, RABIF, RABL3, RABL6, RAC1, RAC2, RAC3, RACGAP1, RAD1, RAD17, RAD18, RAD21, RAD21-AS1, RAD21L1, RAD23A, RAD23B, RAD50, RAD51, RAD51AP2, RAD51C, RAD51D, RAD51L3-RFFL, RAD52,
RAD54B, RAD54L, RAD9A, RAD9B, RADIL, RAE1, RAET1G, RAET1K, RAF1, RAI1, RAI14, RALA, RALB, RALBP1, RALGAPA1, RALGAPA2, RALGAPB, RALGDS, RALGPS1, RALGPS2, RALY, RAN, RANBP1, RANBP10, RANBP2,
RANBP3, RANBP9, RANGAP1, RANGRF, RAP1A, RAP1B, RAP1GAP, RAP1GDS1, RAP2A, RAP2B, RAP2C, RAPGEF3, RAPGEF6, RAPGEFL1, RAPH1, RARA, RARB, RARG, RARRES1, RARRES2, RARS1, RARS2, RASA1, RASA2, RASA3,
RASAL1, RASAL2, RASD1, RASD2, RASGEF1A, RASGEF1B, RASGEF1C, RASGRF1, RASGRP1, RASGRP2, RASGRP4, RASIP1, RASL10B, RASL11A, RASL11B, RASSF1, RASSF3, RASSF4, RASSF6, RASSF7, RASSF8, RAVER1, RAVER2, RAX2, RB1,
RB1CC1, RBAK, RBAK-RBAKDN, RBBP4, RBBP5, RBBP6, RBBP7, RBBP8, RBBP8NL, RBBP9, RBCK1, RBFA, RBFOX2, RBIS, RBKS, RBL1, RBL2, RBM10, RBM11, RBM12, RBM12B, RBM12B-AS1, RBM14, RBM14-RBM4, RBM15,
RBM15B, RBM17, RBM18, RBM19, RBM20, RBM22, RBM23, RBM25, RBM26, RBM26-AS1, RBM27, RBM28, RBM3, RBM33, RBM34, RBM38, RBM39, RBM4, RBM42, RBM43, RBM45, RBM47, RBM48, RBM4B, RBM5,
RBM6, RBM7, RBMS1, RBMX, RBMX2, RBMXL1, RBP3, RBP5, RBPJ, RBPJL, RBPMS2, RBSN, RBX1, RC3H2, RCAN1, RCAN2, RCAN3, RCAN3AS, RCBTB1, RCBTB2, RCC1, RCC2, RCCD1, RCE1, RCHY1,
RCL1, RCN1, RCN2, RCN3, RCOR1, RCOR2, RCOR3, RCSD1, RDH10, RDH11, RDH14, RDM1, RDX, RECK, RECQL4, REEP2, REEP3, REEP4, REEP5, REEP6, REL, RELA, RELB, RELCH, RELL1,
RELL2, RELN, RELT, RENBP, REPIN1, REPS1, REPS2, RER1, RERE, RESF1, REST, RET, RETREG2, RETREG3, RETSAT, REV1, REV3L, REX1BD, REXO1, REXO2, REXO4, RFC1, RFC2, RFC3, RFC4,
RFC5, RFESD, RFFL, RFK, RFNG, RFPL2, RFT1, RFTN1, RFWD3, RFX1, RFX2, RFX3, RFX5, RFX7, RFX8, RFXANK, RFXAP, RGCC, RGL1, RGL2, RGL3, RGP1, RGS10, RGS14, RGS16,
RGS19, RGS2, RGS22, RGS5, RGS6, RGS7BP, RGS9, RGS9BP, RHBDD1, RHBDD2, RHBDD3, RHBDF1, RHBDF2, RHBDL1, RHBDL3, RHCG, RHEB, RHEBL1, RHNO1, RHOA, RHOB, RHOBTB1, RHOBTB3, RHOC, RHOF,
RHOG, RHOH, RHOQ, RHOT1, RHOT2, RHOV, RHPN1, RHPN1-AS1, RHPN2, RIBC1, RIC1, RIC8A, RIC8B, RICTOR, RIDA, RIF1, RILP, RILPL1, RILPL2, RIMKLB, RIMOC1, RIMS1, RIMS2, RIMS3, RIN1,
RING1, RINL, RINT1, RIOK1, RIOK3, RIOX1, RIOX2, RIPK2, RIPOR1, RIPOR3, RIPPLY3, RIT1, RITA1, RLBP1, RLF, RLIG1, RLIM, RLN3, RMC1, RMDN1, RMDN3, RMI1, RMI2, RMND1, RMND5B,
RMP64, RMRP, RNASE4, RNASEH1, RNASEH2A, RNASEH2B, RNASEH2C, RNASEK, RNASEK-C17orf49, RNASET2, RND2, RND3, RNF10, RNF103, RNF11, RNF111, RNF113A, RNF114, RNF115, RNF121, RNF122, RNF123, RNF125, RNF126, RNF13,
RNF130, RNF138, RNF138P1, RNF139, RNF141, RNF144A, RNF144B, RNF145, RNF146, RNF149, RNF152, RNF157, RNF166, RNF167, RNF168, RNF169, RNF170, RNF181, RNF182, RNF183, RNF187, RNF19A, RNF19B, RNF2, RNF20,
RNF207, RNF208, RNF213, RNF214, RNF215, RNF216, RNF216P1, RNF217, RNF217-AS1, RNF220, RNF224, RNF24, RNF25, RNF26, RNF31, RNF32, RNF32-DT, RNF34, RNF38, RNF4, RNF40, RNF41, RNF43, RNF44, RNF5P1,
RNF6, RNF7, RNF8, RNFT1, RNFT2, RNGTT, RNH1, RNMT, RNPC3, RNPEP, RNPEPL1, RNPS1, RNU11, RNU12, RNU4ATAC, RNU6ATAC, ROCK1, ROCK2, ROGDI, ROM1, ROMO1, ROPN1L, ROR1, ROR2, RP2,
RP9, RP9P, RPA1, RPA2, RPAIN, RPAP1, RPAP2, RPAP3, RPE, RPF1, RPF2, RPGR, RPGRIP1L, RPIA, RPL10, RPL10A, RPL11, RPL12, RPL13, RPL13A, RPL13AP5, RPL14, RPL15, RPL17, RPL17-C18orf32,
RPL18, RPL18A, RPL19, RPL21, RPL21P28, RPL22, RPL22L1, RPL23, RPL23A, RPL26, RPL26L1, RPL27, RPL27A, RPL28, RPL29, RPL3, RPL30, RPL31, RPL32, RPL35, RPL36, RPL36A, RPL36A-HNRNPH2, RPL36AL, RPL37,
RPL37A, RPL38, RPL39, RPL39L, RPL4, RPL41, RPL5, RPL7, RPL7A, RPL7L1, RPL9, RPLP0, RPLP1, RPLP2, RPN1, RPN2, RPP14, RPP25, RPP25L, RPP30, RPP38, RPP38-DT, RPP40, RPPH1, RPRD1A,
RPRD1B, RPRD2, RPRM, RPRML, RPS10, RPS10-NUDT3, RPS11, RPS12, RPS13, RPS14, RPS15, RPS15A, RPS16, RPS17, RPS19, RPS19BP1, RPS2, RPS20, RPS21, RPS23, RPS24, RPS25, RPS26, RPS27, RPS27A,
RPS27L, RPS28, RPS2P32, RPS3, RPS3A, RPS4X, RPS5, RPS6, RPS6KA1, RPS6KA2, RPS6KA3, RPS6KA4, RPS6KA5, RPS6KB1, RPS6KB2, RPS6KC1, RPS6KL1, RPS7, RPS8, RPS9, RPSA, RPSA2, RPTOR, RPUSD1, RPUSD2,
RPUSD3, RPUSD4, RRAD, RRAGA, RRAGC, RRAS, RRBP1, RREB1, RRM1, RRM2, RRM2B, RRN3, RRN3P3, RRP1, RRP12, RRP15, RRP1B, RRP36, RRP7BP, RRP8, RRP9, RRS1, RSAD1, RSBN1, RSBN1L,
RSF1, RSL1D1, RSL24D1, RSPH1, RSPH14, RSPH3, RSPH6A, RSPRY1, RSRC1, RSRC2, RSRP1, RSU1, RTBDN, RTCA, RTCB, RTEL1, RTEL1-TNFRSF6B, RTF1, RTF2, RTKN, RTKN2, RTL10, RTL6, RTL8A, RTL8C,
RTN2, RTN3, RTN4, RTN4IP1, RTN4R, RTN4RL1, RTN4RL2, RTRAF, RTTN, RUBCN, RUFY1, RUFY2, RUNDC1, RUNDC3A, RUNX3, RUSC1, RUSC1-AS1, RUSC2, RUSF1, RUVBL1, RUVBL2, RWDD1, RWDD2A, RWDD2B, RWDD3,
RWDD4, RXFP3, RXFP4, RXRA, RYBP, RYK, RYR1, S100A1, S100A10, S100A11, S100A13, S100A2, S100A4, S100A6, S100P, S100PBP, S100Z, S1PR1, S1PR2, S1PR3, S1PR4, S1PR5, SAAL1, SAC3D1, SACK1A,
SACK1D, SACK1E, SACK1F, SACK1G, SACK1H, SACM1L, SAE1, SAFB, SAFB2, SAGE1, SALL4, SAMD1, SAMD10, SAMD11, SAMD13, SAMD14, SAMD15, SAMD4A, SAMD4B, SAMD5, SAMD8, SAMHD1, SAMM50, SAMTOR, SANBR,
SAP130, SAP18, SAP25, SAP30, SAP30L, SAPCD2, SAR1A, SAR1B, SARAF, SARDH, SARM1, SARNP, SARS1, SARS2, SART1, SART3, SASS6, SAT1, SAT2, SATB2, SAV1, SAXO2, SAXO6, SAYSD1, SBDS,
SBDSP1, SBF1, SBF2, SBK1, SBK2, SBK3, SBNO2, SBSPON, SC5D, SCAF1, SCAF11, SCAF4, SCAF8, SCAI, SCAMP1, SCAMP2, SCAMP3, SCAMP4, SCAMP5, SCAND1, SCAP, SCARB1, SCARB2, SCARF1, SCARF2,
SCARNA13, SCARNA16, SCARNA17, SCARNA2, SCCPDH, SCD, SCD5, SCFD1, SCFD2, SCG3, SCG5, SCGN, SCLT1, SCLY, SCMH1, SCML2, SCN1B, SCN3B, SCN4A, SCN4B, SCN5A, SCN8A, SCN9A, SCNN1G, SCO1,
SCO2, SCP2, SCPEP1, SCRIB, SCRN2, SCRN3, SCRT1, SCRT2, SCUBE3, SCYL1, SCYL2, SCYL3, SDAD1, SDC1, SDC3, SDC4, SDCBP, SDCCAG8, SDE2, SDF2, SDF2L1, SDF4, SDHA, SDHAF1, SDHAF2,
SDHAF3, SDHAF4, SDHAP3, SDHB, SDHC, SDHD, SDK1, SDR39U1, SDSL, SEC11A, SEC11C, SEC13, SEC14L1, SEC14L2, SEC14L4, SEC14L5, SEC16A, SEC22A, SEC22B, SEC22C, SEC23A, SEC23B, SEC23IP, SEC24A, SEC24B,
SEC24B-AS1, SEC24C, SEC24D, SEC31A, SEC61A1, SEC61A2, SEC61B, SEC61G, SEC62, SEC63, SECISBP2, SECISBP2L, SECTM1, SEH1L, SEL1L, SEL1L3, SELENBP1, SELENOF, SELENOH, SELENOI, SELENOK, SELENOM, SELENON, SELENOO, SELENOT,
SELENOV, SELENOW, SELPLG, SEM1, SEMA3B, SEMA3C, SEMA3F, SEMA3G, SEMA4B, SEMA4C, SEMA4F, SEMA5A, SEMA5B, SEMA6B, SEMA6C, SEMA7A, SENP1, SENP2, SENP3, SENP3-EIF4A1, SENP5, SENP6, SENP7, SEPHS1, SEPHS2,
SEPSECS, SEPT5-GP1BB, SEPTIN1, SEPTIN11, SEPTIN2, SEPTIN5, SEPTIN6, SEPTIN7, SEPTIN7P2, SEPTIN7P9, SEPTIN8, SEPTIN9, SERAC1, SERBP1, SERF2, SERF2-C15ORF63, SERGEF, SERHL, SERHL2, SERINC1, SERINC3, SERINC4, SERINC5, SERP1, SERPINB1,
SERPINB5, SERPINB6, SERPINB8, SERPINB9, SERPINE1, SERPINF1, SERPINH1, SERPINI1, SERTAD1, SERTAD2, SERTAD3, SESN1, SESN2, SESN3, SESTD1, SETBP1, SETD1A, SETD1B, SETD2, SETD3, SETD4, SETD5, SETD6, SETD7, SETD9,
SETDB1, SETDB2, SETMAR, SETX, SEZ6, SEZ6L2, SF1, SF3A1, SF3A2, SF3A3, SF3B1, SF3B2, SF3B3, SF3B4, SF3B5, SF3B6, SFI1, SFMBT1, SFMBT2, SFN, SFPQ, SFR1, SFRP5, SFSWAP, SFT2D1,
SFT2D2, SFT2D3, SFXN1, SFXN2, SFXN3, SFXN4, SFXN5, SGCE, SGF29, SGIP1, SGK3, SGMS1, SGO1, SGO2, SGPL1, SGPP1, SGSH, SGSM1, SGSM2, SGSM3, SGTA, SGTB, SH2B1, SH2B2, SH2B3,
SH2D3A, SH2D3C, SH2D4B, SH2D5, SH3BGR, SH3BGRL2, SH3BGRL3, SH3BP1, SH3BP2, SH3GL1, SH3GL3, SH3GLB1, SH3GLB2, SH3KBP1, SH3PXD2B, SH3RF1, SH3TC1, SH3YL1, SHANK1, SHARPIN, SHB, SHBG, SHC1, SHC2, SHC4,
SHCBP1, SHE, SHF, SHFL, SHISA4, SHISA5, SHISA7, SHISA8, SHISAL2B, SHKBP1, SHLD1, SHLD2, SHMT1, SHMT2, SHOC2, SHOX2, SHPK, SHPRH, SHQ1, SHROOM1, SHTN1, SIAH1, SIAH2, SIDT2, SIGLEC1,
SIGLEC6, SIGMAR1, SIK1, SIK2, SIK3, SIKE1, SIL1, SIM2, SIN3A, SIN3B, SINHCAF, SIPA1, SIPA1L3, SIRAL1, SIRAL2, SIRPA, SIRT1, SIRT2, SIRT3, SIRT5, SIRT6, SIRT7, SIVA1, SIX1, SIX4,
SIX5, SKA1, SKA2, SKA3, SKAP2, SKI, SKIDA1, SKIL, SKP1, SKP2, SLAIN1, SLAIN2, SLBP, SLC10A3, SLC10A4, SLC10A7, SLC11A2, SLC12A2, SLC12A4, SLC12A5, SLC12A6, SLC12A7, SLC12A9, SLC14A1, SLC15A4,
SLC16A1, SLC16A10, SLC16A13, SLC16A3, SLC16A5, SLC16A6, SLC16A9, SLC17A1, SLC17A5, SLC17A7, SLC18A2, SLC18B1, SLC19A1, SLC19A2, SLC19A3, SLC1A4, SLC1A5, SLC20A1, SLC20A2, SLC22A11, SLC22A15, SLC22A20P, SLC22A23, SLC22A31, SLC22A4,
SLC22A5, SLC22A7, SLC23A1, SLC25A1, SLC25A10, SLC25A11, SLC25A12, SLC25A13, SLC25A14, SLC25A15, SLC25A16, SLC25A17, SLC25A19, SLC25A20, SLC25A21, SLC25A22, SLC25A23, SLC25A24, SLC25A25, SLC25A27, SLC25A28, SLC25A29, SLC25A3, SLC25A30, SLC25A32,
SLC25A33, SLC25A34, SLC25A35, SLC25A36, SLC25A37, SLC25A38, SLC25A39, SLC25A4, SLC25A40, SLC25A42, SLC25A43, SLC25A45, SLC25A46, SLC25A48, SLC25A5, SLC25A5-AS1, SLC25A51, SLC25A52, SLC25A53, SLC25A6, SLC26A1, SLC26A10P, SLC26A11, SLC26A2, SLC26A4,
SLC26A6, SLC26A8, SLC27A1, SLC27A2, SLC27A3, SLC27A4, SLC27A6, SLC29A1, SLC29A2, SLC29A3, SLC2A1, SLC2A10, SLC2A11, SLC2A12, SLC2A13, SLC2A4, SLC2A4RG, SLC2A6, SLC2A8, SLC30A1, SLC30A10, SLC30A2, SLC30A3, SLC30A4, SLC30A5,
SLC30A6, SLC30A7, SLC30A9, SLC31A1, SLC31A2, SLC32A1, SLC33A1, SLC33A2, SLC34A2, SLC34A3, SLC35A1, SLC35A2, SLC35A3, SLC35A4, SLC35A5, SLC35B1, SLC35B2, SLC35B3, SLC35B4, SLC35C1, SLC35D1, SLC35D2, SLC35D3, SLC35E1, SLC35E3,
SLC35E4, SLC35F1, SLC35F2, SLC35F3, SLC35F5, SLC35F6, SLC35G1, SLC35G2, SLC35G6, SLC35H1, SLC36A1, SLC36A4, SLC37A3, SLC37A4, SLC38A1, SLC38A10, SLC38A2, SLC38A3, SLC38A5, SLC38A6, SLC38A7, SLC38A8, SLC38A9, SLC39A1, SLC39A10,
SLC39A11, SLC39A12, SLC39A13, SLC39A14, SLC39A3, SLC39A4, SLC39A6, SLC39A8, SLC39A9, SLC3A2, SLC40A1, SLC41A1, SLC43A1, SLC43A2, SLC43A3, SLC44A1, SLC44A2, SLC45A3, SLC45A4, SLC46A1, SLC46A3, SLC48A1, SLC49A3, SLC49A4, SLC4A1,
SLC4A11, SLC4A1AP, SLC4A2, SLC4A3, SLC4A8, SLC50A1, SLC52A1, SLC52A2, SLC5A11, SLC5A3, SLC5A5, SLC5A6, SLC5A8, SLC60A2, SLC61A1, SLC66A1, SLC66A2, SLC66A3, SLC67A1-AS, SLC67A2, SLC6A19, SLC6A4, SLC6A6, SLC6A8, SLC6A9,
SLC71A1, SLC71A2, SLC75A1, SLC7A1, SLC7A11, SLC7A4, SLC7A5, SLC7A5P2, SLC7A6, SLC7A6OS, SLC8A2, SLC8B1, SLC9A1, SLC9A2, SLC9A3, SLC9A3-OT1, SLC9A5, SLC9A6, SLC9A7, SLC9A7P1, SLC9A8, SLC9B1, SLC9B2, SLCO3A1, SLCO4A1,
SLCO4C1, SLEAR, SLF1, SLF2, SLFN13, SLFN5, SLFNL1, SLIRP, SLIRP-OT1, SLK, SLMAP, SLMO2-ATP5E, SLTM, SLU7, SLURP1, SLX4, SLX4IP, SLX9, SMAD1, SMAD2, SMAD3, SMAD4, SMAD5, SMAD5-AS1, SMAD6,
SMAD7, SMAD9, SMAGP, SMAP1, SMAP2, SMARCA1, SMARCA2, SMARCA4, SMARCA5, SMARCAD1, SMARCAL1, SMARCB1, SMARCC1, SMARCC2, SMARCD1, SMARCD2, SMARCD3, SMARCE1, SMC1A, SMC2, SMC3, SMC4, SMC5, SMC6, SMCHD1,
SMCO4, SMCR8, SMDT1, SMG1, SMG5, SMG6, SMG7, SMG7-AS1, SMG9, SMIM10, SMIM10L2A, SMIM10L2B, SMIM11, SMIM12, SMIM13, SMIM14, SMIM15, SMIM19, SMIM20, SMIM26, SMIM29, SMIM3, SMIM5, SMIM7, SMIM8,
SMNDC1, SMOX, SMPD1, SMPD2, SMPD3, SMPD4, SMPDL3A, SMS, SMTN, SMU1, SMUG1, SMURF1, SMURF2, SMYD2, SMYD3, SMYD4, SMYD5, SNAI1, SNAI2, SNAI3, SNAP23, SNAP25, SNAP29, SNAP47, SNAPC1,
SNAPC2, SNAPC3, SNAPC4, SNAPC5, SNAPIN, SNCAIP, SNCB, SNCG, SND1, SNED1, SNF8, SNHG1, SNHG10, SNHG11, SNHG12, SNHG15, SNHG20, SNHG28, SNHG29, SNHG3, SNHG32, SNHG4, SNHG5, SNHG6, SNHG7,
SNHG8, SNHG9, SNIP1, SNN, SNORA13, SNORA14B, SNORA16A, SNORA17A, SNORA17B, SNORA24, SNORA25, SNORA26, SNORA32, SNORA37, SNORA3A, SNORA44, SNORA48, SNORA50C, SNORA52, SNORA57, SNORA59A, SNORA59B, SNORA6, SNORA61, SNORA64,
SNORA68, SNORA70, SNORA71D, SNORA71E, SNORA78, SNORA7A, SNORA80B, SNORA84, SNORA9, SNORC, SNORD101, SNORD104, SNORD105, SNORD110, SNORD12, SNORD124, SNORD12B, SNORD12C, SNORD15A, SNORD1C, SNORD2, SNORD22, SNORD23, SNORD24, SNORD25,
SNORD26, SNORD27, SNORD28, SNORD31, SNORD33, SNORD34, SNORD35A, SNORD35B, SNORD36A, SNORD36B, SNORD36C, SNORD37, SNORD42B, SNORD43, SNORD45A, SNORD45C, SNORD46, SNORD47, SNORD48, SNORD49A, SNORD49B, SNORD50A, SNORD50B, SNORD54, SNORD55,
SNORD58A, SNORD58B, SNORD58C, SNORD59A, SNORD60, SNORD61, SNORD68, SNORD73A, SNORD74, SNORD75, SNORD76, SNORD77, SNORD80, SNORD81, SNORD83B, SNORD88A, SNORD88B, SNPH, SNRK, SNRNP200, SNRNP25, SNRNP35, SNRNP40, SNRNP48, SNRNP70,
SNRPA, SNRPA1, SNRPB, SNRPC, SNRPD1, SNRPD2, SNRPD3, SNRPE, SNRPF, SNRPG, SNTA1, SNTB2, SNTG2, SNU13, SNUPN, SNW1, SNX1, SNX10, SNX11, SNX13, SNX14, SNX15, SNX17, SNX18, SNX19,
SNX2, SNX21, SNX22, SNX24, SNX25, SNX27, SNX29, SNX3, SNX30, SNX33, SNX4, SNX5, SNX6, SNX8, SNX9, SOAT1, SOBP, SOCS1, SOCS2, SOCS3, SOCS4, SOCS5, SOCS6, SOCS7, SOD1,
SOD2, SOHLH2, SON, SORBS1, SORCS2, SORD, SORT1, SOS1, SOS2, SOSTDC1, SOWAHA, SOWAHB, SOWAHD, SOX12, SOX13, SOX17, SOX18, SOX21, SP1, SP100, SP2, SP3, SP4, SP5, SP8,
SP9, SPA17, SPACA5, SPACA6, SPACA9, SPACDR, SPAG1, SPAG16, SPAG17, SPAG4, SPAG5, SPAG5-AS1, SPAG6, SPAG7, SPAG9, SPARC, SPART-AS1, SPAST, SPATA13, SPATA2, SPATA20, SPATA24, SPATA25, SPATA2L, SPATA32,
SPATA33, SPATA4, SPATA6, SPATA7, SPATC1L, SPATS1, SPATS2, SPATS2L, SPC24, SPC25, SPCS1, SPCS2, SPCS3, SPDEF, SPDL1, SPDYA, SPDYC, SPECC1, SPECC1L, SPEF2, SPEG, SPEN, SPEN-AS1, SPESP1, SPG11,
SPG21, SPG7, SPHK1, SPHK2, SPI1, SPICE1, SPIDR, SPIN1, SPIN2B, SPIN3, SPIN4, SPINDOC, SPINK2, SPINK4, SPINT1, SPIRE1, SPIRE2, SPMIP4, SPMIP8, SPN, SPNS1, SPO11, SPOCD1, SPOCK1, SPOCK2,
SPOP, SPOPL, SPOUT1, SPPL2A, SPPL2B, SPPL3, SPR, SPRED1, SPRED2, SPRING1, SPRR2A, SPRTN, SPRY1, SPRY2, SPRY4, SPRYD3, SPRYD4, SPRYD7, SPSB1, SPSB2, SPSB3, SPSB4, SPTA1, SPTAN1, SPTB,
SPTBN4, SPTBN5, SPTLC1, SPTLC2, SPTSSA, SPTY2D1, SPX, SQLE, SQOR, SQSTM1, SRA1, SRBD1, SRC, SRCAP, SRCIN1, SRD5A1, SRD5A2, SRD5A3, SREBF1, SREBF2, SREK1, SRF, SRFBP1, SRGAP1, SRGN,
SRM, SRP14, SRP19, SRP54, SRP68, SRP72, SRP9, SRPK1, SRPK2, SRPRA, SRR, SRRD, SRRM1, SRRM2, SRRM3, SRRM5, SRRT, SRSF1, SRSF10, SRSF11, SRSF12, SRSF2, SRSF3, SRSF4, SRSF5,
SRSF6, SRSF7, SRSF8, SRSF9, SRXN1, SS18, SS18L1, SS18L2, SSB, SSBP1, SSBP2, SSBP3, SSBP4, SSC5D, SSH1, SSH2, SSH3, SSNA1, SSPOP, SSR1, SSR2, SSR3, SSR4, SSR4P1, SSRP1,
SSU72, SSX2IP, ST13, ST20, ST20-AS1, ST20-MTHFS, ST3GAL1, ST3GAL2, ST3GAL3, ST3GAL4, ST3GAL5, ST6GAL1, ST6GALNAC2, ST6GALNAC3, ST6GALNAC4, ST6GALNAC5, ST6GALNAC6, ST7, ST7-AS1, ST7-OT3, ST7-OT4, ST7L, ST8SIA3, ST8SIA4, ST8SIA6,
STAC2, STAG1, STAG2, STAG3, STAG3L4, STAM, STAM2, STAMBP, STAMBPL1, STAP2, STAR, STARD10, STARD3, STARD3NL, STARD4, STARD5, STARD7, STARD8, STARD9, STAT1, STAT2, STAT3, STAT5A, STAT5B, STAT6,
STAU1, STAU2, STBD1, STC2, STEAP1, STEAP1B, STEAP2, STEAP3, STIL, STIM1, STIM2, STIP1, STK10, STK11, STK11IP, STK16, STK17A, STK17B, STK24, STK25, STK26, STK3, STK31, STK32B, STK32C,
STK35, STK36, STK38, STK38L, STK39, STK4, STK40, STKLD1, STMN1, STMN3, STMP1, STN1, STOM, STOML1, STOML2, STON1, STON1-GTF2A1L, STOX1, STPG1, STPG2, STPG3, STPG4, STRA13, STRA8, STRADA,
STRADB, STRAP, STRBP, STRIP1, STRIP2, STRN, STRN3, STRN4, STT3A, STT3B, STUB1, STX10, STX11, STX12, STX16, STX16-NPEPL1, STX17, STX18, STX1A, STX2, STX3, STX4, STX5, STX6, STX7,
STX8, STXBP1, STXBP2, STXBP3, STXBP4, STXBP5, STXBP5L, STXBP6, STYX, STYXL1, SUB1, SUCLA2, SUCLG1, SUCLG2, SUCO, SUDS3, SUFU, SUGCT, SUGP1, SUGP2, SUGT1, SUGT1P1, SUGT1P3, SULT2B1, SUMF1,
SUMF2, SUMO1, SUMO2, SUMO3, SUN1, SUN2, SUOX, SUPT16H, SUPT20H, SUPT3H, SUPT4H1, SUPT5H, SUPT6H, SUPT7L, SUPV3L1, SURF1, SURF2, SURF4, SURF6, SUSD1, SUSD3, SUSD4, SUSD6, SUV39H1, SUV39H2,
SUZ12, SUZ12P1, SVBP, SVIL, SVIP, SVOP, SWI5, SWSAP1, SWT1, SYAP1, SYBU, SYCE2, SYCN, SYCP2, SYCP2L, SYCP3, SYDE2, SYF2, SYK, SYMPK, SYN1, SYN2, SYNC, SYNCRIP, SYNDIG1L,
SYNE2, SYNGAP1, SYNGR1, SYNGR2, SYNGR3, SYNGR4, SYNJ1, SYNJ2, SYNM, SYNRG, SYP, SYPL1, SYPL2, SYS1, SYS1-DBNDD2, SYT10, SYT11, SYT13, SYT14, SYT15, SYT17, SYT2, SYT3, SYT5, SYT6,
SYT7, SYT8, SYT9, SYTL1, SYTL2, SYVN1, SZRD1, SZT2, TAB1, TAB2, TAB3, TAC3, TACC3, TACO1, TACR1, TACR2, TADA1, TADA2A, TADA2B, TADA3, TAF1, TAF10, TAF11, TAF12, TAF13,
TAF15, TAF1B, TAF1C, TAF1D, TAF2, TAF3, TAF4, TAF4B, TAF5, TAF5L, TAF6, TAF6L, TAF7, TAF8, TAF9, TAF9B, TAFA3, TAFAZZIN, TAGLN2, TAL1, TALDO1, TAMM41, TANGO2, TANGO6, TAOK1,
TAOK2, TAOK3, TAPT1, TARBP1, TARBP2, TARDBP, TARS1, TARS2, TAS1R1, TAS1R3, TASOR, TASOR2, TASP1, TATDN1, TATDN2, TATDN3, TAX1BP1, TAX1BP3, TBC1D10A, TBC1D10B, TBC1D10C, TBC1D12, TBC1D13, TBC1D14, TBC1D15,
TBC1D16, TBC1D17, TBC1D19, TBC1D2, TBC1D20, TBC1D22A, TBC1D22B, TBC1D23, TBC1D24, TBC1D25, TBC1D2B, TBC1D31, TBC1D32, TBC1D4, TBC1D5, TBC1D7, TBC1D8, TBC1D9B, TBCA, TBCB, TBCC, TBCCD1, TBCD, TBCE, TBCEL,
TBCK, TBK1, TBKBP1, TBL1X, TBL1XR1, TBL2, TBL3, TBP, TBPL1, TBR1, TBX1, TBX10, TBX15, TBX18, TBX19, TBX20, TBX3, TBX5, TBX6, TBXA2R, TBXAS1, TBXT, TCAF1, TCAIM, TCAP,
TCEA1, TCEA2, TCEA3, TCEAL1, TCEANC, TCEANC2, TCERG1, TCF12, TCF15, TCF24, TCF25, TCF3, TCF7, TCF7L1, TCF7L2, TCFL5, TCHP, TCIRG1, TCN2, TCOF1, TCP1, TCP11, TCP11L1, TCP11L2, TCTA,
TCTN1, TCTN2, TCTN3, TDG, TDP1, TDP2, TDRD10, TDRD12, TDRD3, TDRD5, TDRD6, TDRD7, TDRG1, TDRKH, TEAD1, TEAD2, TEAD3, TEAD4, TEC, TECPR1, TECPR2, TECR, TEDC1, TEDC2, TEF,
TEFM, TEKT3, TEKT4, TEKTIP1, TELO2, TEN1, TEN1-CDK3, TENT4A, TENT4B, TENT5A, TENT5B, TENT5C, TEP1, TEPSIN, TERB1, TERC, TERF1, TERF2, TERF2IP, TERT, TES, TESC, TESK1, TESK2, TESMIN,
TET1, TET2, TEX10, TEX14, TEX2, TEX22, TEX261, TEX264, TEX30, TEX9, TF, TFAM, TFAP2A, TFAP2C, TFAP4, TFB1M, TFB2M, TFCP2, TFCP2L1, TFDP1, TFDP2, TFE3, TFEB, TFG, TFIP11,
TFPI, TFPI2, TFPT, TFR2, TFRC, TGDS, TGFA, TGFB1, TGFB2, TGFB3, TGFBR1, TGFBRAP1, TGIF2, TGIF2-RAB5IF, TGM2, TGOLN2, TGS1, THADA, THAP1, THAP11, THAP12, THAP2, THAP3, THAP4, THAP5,
THAP6, THAP7, THAP7-AS1, THAP8, THAP9, THBD, THBS1, THBS3, THBS4, THEM4, THEM6, THEMIS2, THG1L, THNSL1, THOC1, THOC2, THOC5, THOC6, THOC7, THOP1, THRA, THRAP3, THRB, THSD1P1, THUMPD1,
THUMPD2, THUMPD3, THY1, THYN1, TIA1, TIAL1, TICAM1, TICAM2, TICRR, TIFA, TIGAR, TIGD1, TIGD2, TIMCC, TIMM29, TLCD3A, TLCD3B, TLE5, TLNRD1, TMEM121B, TMEM131L, TMEM250, TMEM266, TMEM267, TMEM268,
TMEM272, TMEM273, TMEM277P, TMEM94, TMT1A, TMT1B, TNFRSF10A-DT, TOGARAM1, TOP6BL, TRAPPC14, TRIR, TRMO, TSLIG2, TSLIG3A, TSLIG3B, TSLIG3C, TSPOAP1, TWNK, UQCC4, UQCC5, UQCC6, USF3, UTP25, UTP4, VCF1,
VCF2, VIRMA, VMA22, VPS26C, VPS35L, VSIR, WASHC2A, WASHC2C, WASHC4, WASHC5, WDCP, WDR97, WHRN, XTBD1, YJU2, YJU2B, YWHAH-AS1, ZBED11, ZBED8L, ZFTA, ZFTRAF1, ZNF22-AS1, ZNF473CR, ZNRD2

Link: http://www.ncbi.nlm.nih.gov/gene/9324
